Relations of Homo sapiens DNAH11 in MSigDB transcription factor motif sets, through Pathway Commons

DNAH11 has its expression controlled by FOXO4; GATA1; NF1; PITX2.